microRNA set: MTA2
Species: Homo sapiens
Database: miEAA, NPInter precursor

microRNAs (3):
hsa-mir-107, hsa-mir-191, hsa-mir-222
